Organism: Rattus norvegicus
Source: miEAA, GO Annotations indirect mature

microRNAs (1):
- rno-miR-92a-3p

microRNA set: thermosensory behavior (GO:0040040)
